# L-allo-threonine aldolase activity

Organism: Aspergillus nidulans FGSC A4
Source: Gene Ontology annotations
Aspect: molecular function
Evidence codes: IBA biological aspect of ancestor

Catalysis of the reaction: L-allo-threonine = glycine + acetaldehyde.

Genes annotated directly (2):
- ANIA_05426 (threonine aldolase family protein): enables, IBA
- ANIA_07564 (threonine aldolase GLY1): enables, IBA

Identifier: GO:0008732
Synonyms: L-allo-threonine acetaldehyde-lyase activity
Parent terms: is a threonine aldolase activity
